raf
Homo sapiens, Harmonizome dataset GeneRIF Biological Term Annotations

Set type: biological term
Association: gene-biological term associations from literature-supported statements describing functions of genes
Measurement: association by literature curation

Genes (55):
AKAP13, AKT1, ARAF, BAD, BRAF, BRAP, CCND1, CD244, CD40, CDK1, CDKN1A, CNKSR2, EGFR, ERBB2, FUT7, HGF, HRAS, IL11, KRAS, KSR2, LAT, LIN28A, MAP2K1, MAP3K8, MAPK1,
MAPK14, MAPK3, MAPK8, MIRLET7A1, MIRLET7G, MMP9, MYC, NF1, NPM1, NRAS, OCLN, PAQR3, PEBP1, PIK3CG, PRKCD, PTGS2, RAF1, RALGDS, RANBP9, RASA1, RASSF1, RB1, RPS6KA5, SAT1, SHOC2,
SNAI2, SUMO1, TAP1, YY1, ZHX2
